Organism: Bos taurus
Source: Gene Ontology annotations
Aspect: cellular component
Evidence codes: IBA biological aspect of ancestor; IEA electronic annotation

Genes annotated directly (7):
- GRK2 (G protein-coupled receptor kinase 2): located in, IEA
- HK1 (hexokinase 1): is active in, IBA
- HK2 (hexokinase 2): is active in, IEA
- HK3 (hexokinase 3): is active in, IBA
- HKDC1 (hexokinase domain containing 1): is active in, IBA
- LRRK2 (leucine rich repeat kinase 2): located in, IEA
- QTRT1 (queuine tRNA-ribosyltransferase catalytic subunit 1): located in, IEA

GO term: cytoplasmic side of mitochondrial outer membrane
The leaflet of the mitochondrial outer membrane that faces the cytoplasm, including any protein embedded in, attached to, or peripherally associated with it.
Identifier: GO:0032473
Synonyms: cytosolic side of mitochondrial outer membrane; external leaflet of mitochondrial outer membrane; external side of mitochondrial outer membrane
Parent terms: is a cytoplasmic side of membrane; part of mitochondrial outer membrane
